Organism: Xenopus laevis
Source: Alliance of Genome Resources disease annotations
Evidence codes: IEA electronic annotation

Associated genes (1):
- thoc1.L (THO complex 1 protein L homeolog): implicated via orthology, IEA based on THOC1 (Hsa)

Disease: autosomal dominant nonsyndromic deafness 86
An autosomal dominant nonsyndromic deafness characterized by late-onset progressive hearing loss through p53-mediated hair cell apoptosis that has material basis in heterozygous mutation in the THOC1 gene on chromosome 18p11.
Identifier: DOID:0070610
Synonyms: Deafness, autosomal dominant 86; DFNA86; HEARING LOSS, AUTOSOMAL DOMINANT 86
Parent terms: is a autosomal dominant nonsyndromic deafness
